congenital heart defects, hamartomas of tongue, and polysyndactyly
Xenopus laevis, Alliance of Genome Resources disease annotations

A syndrome characterized by congenital heart defects, hamartomas of tongue, and polysyndactyly that has material basis in homozygous or compound heterozygous mutation in the WDPCP gene on chromosome 2p15.

Identifier: DOID:0111591
Synonyms: CHDTHP; heart defect, tongue hamartoma and polysyndactyly; heart defect-tongue hamartoma-polysyndactyly syndrome; Orstavik Lindemann Solberg syndrome; Ostravik-Lindemann-Solberg syndrome
Parent terms: is a autosomal recessive disease; is a syndactyly; is a congenital heart disease; is a syndrome; is a hamartoma; is a Tongue Neoplasms
Evidence codes: IEA electronic annotation

Associated genes (1):
- wdpcp.L (WD repeat containing planar cell polarity effector L homeolog): implicated via orthology, IEA based on WDPCP (Hsa)
